LAPTM5 (Homo sapiens): relations recorded in curated interaction databases

LAPTM5 interacts with AIG1 (IntAct/BioGRID) [PMID 32296183]; ANKRD13A (BIND/IntAct/BioGRID/HPRD) [PMID 15231748]; ANKRD13D (BioGRID) [PMID 33961781]; ATP1A1 (BioGRID) [PMID 35842443]; BAG3 (BioGRID) [PMID 23824909]; C4orf3 (IntAct/BioGRID) [PMID 32296183]; CD63 (BioGRID) [PMID 33961781]; CLDN19 (IntAct/BioGRID) [PMID 32296183]; COPB1 (BioGRID) [PMID 35842443]; CYB5R3 (IntAct/BioGRID) [PMID 32296183]; DCUN1D1 (IntAct/BioGRID/HPRD) [PMID 15231748]; DISP1 (IntAct/BioGRID) [PMID 25416956]; DNAJA2 (BioGRID) [PMID 35842443]; EPB41L5 (BioGRID) [PMID 35842443]; EPN1 (IntAct/BioGRID/HPRD) [PMID 15231748]; EPN2 (BIND/HPRD) [PMID 15231748]; EPN3 (BIND/IntAct/BioGRID/HPRD) [PMID 15231748]; EPS15 (BIND/IntAct/BioGRID/HPRD) [PMID 15231748]; GGA3 (BioGRID) [PMID 17116753]; GYPA (IntAct/BioGRID) [PMID 32296183]; HERC1 (BIND/HPRD) [PMID 15231748]; HEY1 (BIND/IntAct/BioGRID/HPRD) [PMID 15231748]; HEYL (BIND/IntAct/BioGRID/HPRD) [PMID 15231748]; HMOX2 (IntAct/BioGRID) [PMID 32296183]; HNRNPC (IntAct/BioGRID) [PMID 30021884].
LAPTM5 interacts with HUWE1 (BIND/HPRD) [PMID 15231748]; INSIG2 (IntAct/BioGRID) [PMID 32296183]; IPO7 (BioGRID) [PMID 35842443]; ITCH (BioGRID) [PMID 22009753, 33961781]; KIR2DS2 (BioGRID) [PMID 32296183]; KIR3DL3 (IntAct/BioGRID) [PMID 32296183]; KRT7 (BIND/HPRD) [PMID 15231748]; LAMP1 (BioGRID) [PMID 22733818]; LDLRAD1 (IntAct/BioGRID) [PMID 25416956]; MAGI1 (BioGRID) [PMID 33961781]; MRPL18 (IntAct/BioGRID) [PMID 32296183]; NEDD4 (BIND/IntAct/BioGRID) [PMID 15231748, 17116753, 19953087, 21765395, 33961781]; NEDD4L (IntAct/BioGRID/HPRD) [PMID 15231748, 33961781]; PFKP (BioGRID) [PMID 35842443]; REEP5 (BioGRID) [PMID 33961781]; RNF168 (BIND/IntAct/BioGRID/HPRD) [PMID 15231748]; RPRM (IntAct/BioGRID) [PMID 32296183]; RPS27A (BioGRID/HPRD) [PMID 15231748]; RTP2 (IntAct/BioGRID) [PMID 32296183]; SEC61A1 (BioGRID) [PMID 35842443]; SELENOO (BioGRID) [PMID 33961781]; SLC22A2 (BioGRID) [PMID 31318583]; SMURF2 (BIND/IntAct/BioGRID/HPRD) [PMID 15231748]; STXBP1 (BioGRID) [PMID 33961781]; STXBP3 (BioGRID) [PMID 33961781].
LAPTM5 interacts with STXBP4 (BioGRID) [PMID 33961781]; TAF1 (BIND) [PMID 12808131]; TECR (BioGRID) [PMID 35842443]; TNFAIP3 (BIND/IntAct/BioGRID/HPRD) [PMID 15231748, 22733818]; TOM1L2 (IntAct/BioGRID/HPRD) [PMID 15231748]; UBA52 (BIND/IntAct/BioGRID/HPRD) [PMID 15231748]; UBAC1 (BIND/HPRD) [PMID 15231748]; UBB (BioGRID/HPRD) [PMID 15231748]; UBC (BioGRID/HPRD) [PMID 15231748, 17116753]; UBE2J1 (IntAct/BioGRID) [PMID 32296183]; USP13 (BIND/IntAct/BioGRID/HPRD) [PMID 15231748]; VAMP1 (IntAct/BioGRID) [PMID 32296183]; WWP1 (BIND/IntAct/BioGRID/HPRD) [PMID 15231748]; WWP2 (BioGRID) [PMID 35842443]; YAP1 (BioGRID) [PMID 33961781].